Phenotype: cochlear outer hair cell degeneration
Species: Mus musculus
Database: Mouse Genome Informatics, Mammalian Phenotype annotations of single-gene genotypes
Description: degeneration or loss of the columnar outer hair sensory cells of the organ of Corti
Identifier: MP:0004404
Synonyms: cochlea auditory outer hair cell degeneration; cochlea OHC degeneration
Parent terms: is a cochlear hair cell degeneration; is a abnormal cochlear outer hair cell morphology

Genes whose perturbation gives this phenotype (87):
- Ocm (oncomodulin): Ocm<tm1.1Ddsi>/Ocm<tm1.1Ddsi> PMID:26843644
- Slc26a4 (solute carrier family 26, member 4): Slc26a4<tm1Egr>/Slc26a4<tm1Egr> PMID:11152663; Slc26a4<tm1.1Dontu>/Slc26a4<tm1.1Dontu> PMID:21811566; Slc26a4<loop>/Slc26a4<loop> PMID:24760582
- Smpx (small muscle protein, X-linked): Smpx<em1Jgao>/Y PMID:34722533; Smpx<em2Jgao>/Y PMID:34722533
- Tmem63b (transmembrane protein 63b): Tmem63b<em1Yss>/Tmem63b<em1Yss> PMID:32375046
- Pax8 (paired box 8): Pax8<tm1Pgr>/Pax8<tm1Pgr> PMID:14981357
- Tmc1 (transmembrane channel-like gene family 1): Tmc1<nice>/Tmc1<nice> PMID:22330676; Tmc1<stitch>/Tmc1<stitch> PMID:22330676; Tmc1<baringo>/Tmc1<baringo> PMID:22330676; 1 more
- Myo3a (myosin IIIA): Myo3a<tm1.1Mckg>/Myo3a<tm1.1Mckg> PMID:21165622
- Cmah (cytidine monophospho-N-acetylneuraminic acid hydroxylase): Cmah<tm1Ykoz>/Cmah<tm1Ykoz> PMID:17420276
- Slc4a7 (solute carrier family 4, sodium bicarbonate cotransporter, member 7): Slc4a7<tm1Krtz>/Slc4a7<tm1Krtz> PMID:12808454
- Synj2 (synaptojanin 2): Synj2<mozart>/Synj2<mozart> PMID:21423608
- Kcnq1 (potassium voltage-gated channel, subfamily Q, member 1): Kcnq1<tm2Kpfe>/Kcnq1<tm2Kpfe> PMID:15498462; Kcnq1<tm1Kpfe>/Kcnq1<tm1Kpfe> PMID:11226272
- Slc12a6 (solute carrier family 12, member 6): Slc12a6<tm1Tjj>/Slc12a6<tm1Tjj> PMID:14532115
- Kcnj10 (potassium inwardly-rectifying channel, subfamily J, member 10): Kcnj10<tm1Lst>/Kcnj10<tm1Lst> PMID:12618319
- Clic5 (chloride intracellular channel 5): Clic5<jbg>/Clic5<jbg> PMID:17021174
- Cacna1d (calcium channel, voltage-dependent, L type, alpha 1D subunit): Cacna1d<tm1Hssh>/Cacna1d<tm1Hssh> PMID:15357422; Cacna1d<tm1Jst>/Cacna1d<tm1Jst> PMID:10929716; Cacna1d<tm1Jst>/Cacna1d<tm1Jst> PMID:12684182
- Kcnma1 (potassium large conductance calcium-activated channel, subfamily M, alpha member 1): Kcnma1<tm1Ruth>/Kcnma1<tm1Ruth> PMID:15328414
- Cdc14a (CDC14 cell division cycle 14A): Cdc14a<tm1a(EUCOMM)Hmgu>/Cdc14a<tm1b(EUCOMM)Hmgu> PMID:29293958; Cdc14a<tm1b(EUCOMM)Hmgu>/Cdc14a<tm1b(EUCOMM)Hmgu> PMID:29293958; Cdc14a<tm1d(EUCOMM)Hmgu>/Cdc14a<tm1d(EUCOMM)Hmgu> PMID:29293958
- Polg (polymerase (DNA directed), gamma): Polg<tm1Prol>/Polg<tm1Prol> PMID:16870370
- Atp2b2 (ATPase, Ca++ transporting, plasma membrane 2): Atp2b2<dfw>/Atp2b2<dfw> PMID:11875276; Atp2b2<wri>/Atp2b2<wri> PMID:10687933; Atp2b2<Obv>/Atp2b2<+> PMID:18974863; 1 more
- Slc12a7 (solute carrier family 12, member 7): Slc12a7<tm1Tjj>/Slc12a7<tm1Tjj> PMID:11976689
- Cldn11 (claudin 11): Cldn11<tm1Ral>/Cldn11<tm1Ral> PMID:15306639
- Psap (prosaposin): Psap<tm1Suz>/Psap<tm1Suz> PMID:17167097
- Cobl (cordon-bleu WH2 repeat): Cobl<tm1.1Bqu>/Cobl<tm1.1Bqu> PMID:30157434
- Grid1 (glutamate receptor, ionotropic, delta 1): Grid1<tm1Jnz>/Grid1<tm1Jnz> PMID:17438141
- Whrn (whirlin): Whrn<wi>/Whrn<wi> PMID:12124769
- Celsr1 (cadherin, EGF LAG seven-pass G-type receptor 1): Celsr1<Scy>/Celsr1<+> PMID:12842012
- Cdh23 (cadherin related 23 (otocadherin)): Cdh23<Jera>/Cdh23<+> PMID:21689626; Cdh23<12J>/Cdh23<12J> PMID:22326520; Cdh23<ahl>/Cdh23<ahl> PMID:28287619
- Hgf (hepatocyte growth factor): Hgf<tm1Tbf>/Hgf<tm1Tbf> PMID:32152201
- Slc19a2 (solute carrier family 19 (thiamine transporter), member 2): Slc19a2<tm1Ejn>/Slc19a2<tm1Ejn> PMID:16642288
- Myo7a (myosin VIIA): Myo7a<4626SB>/Myo7a<4626SB> PMID:18339676; Myo7a<tm1b(EUCOMM)Wtsi>/Myo7a<+> PMID:31824252
- Sun1 (Sad1 and UNC84 domain containing 1): Sun1<tm1Mhan>/Sun1<tm1Mhan> PMID:23348741
- Gata3 (GATA binding protein 3): Gata3<tm1Gsv>/Gata3<+> PMID:15994092; Gata3<tm1Gsv>/Gata3<+> PMID:15207274
- Cdkn2d (cyclin dependent kinase inhibitor 2D): Cdkn2d<tm1Maro>/Cdkn2d<tm1Maro> PMID:12717441
- Ndp (Norrie disease (pseudoglioma) (human)): Ndp<tm1Wbrg>/Y PMID:12040033
- Scarb2 (scavenger receptor class B, member 2): Scarb2<tm1Psa>/Scarb2<tm1Psa> PMID:12620969
- Casp3 (caspase 3): Casp3<tm1Kin>/Casp3<tm1Kin> PMID:11374883; Casp3<tm1Flv>/Casp3<tm1Flv> PMID:11251216
- Wfs1 (wolframin ER transmembrane glycoprotein): Wfs1<tm1Koks>/Wfs1<tm1Koks> PMID:37386014
- Ercc6 (excision repair cross-complementing rodent repair deficiency, complementation group 6): Ercc6<tm1Gvh>/Ercc6<tm1Gvh> PMID:25762674
- Pcdh15 (protocadherin 15): Pcdh15<av-5J>/Pcdh15<av-5J> PMID:15811708; Pcdh15<av-6J>/Pcdh15<av-6J> PMID:16887306; Pcdh15<tm2.1Mll>/Pcdh15<tm2.1Mll> PMID:21427143
- Tub (TUB bipartite transcription factor): Tub<tub>/Tub<tub> PMID:7479945
- Fscn2 (fascin actin-bundling protein 2): Fscn2<em1Fhan>/Fscn2<em1Fhan> PMID:30082328
- Tprn (taperin): Tprn<em1Pghu>/Tprn<em1Pghu> PMID:27693694
- Espn (espin): Espn<je>/Espn<je> PMID:6871029; Espn<je>/Espn<+> PMID:1636414
- Map3k1 (mitogen-activated protein kinase kinase kinase 1): Map3k1<goya>/Map3k1<goya> PMID:26542706; Map3k1<tm1Yxia>/Map3k1<tm1Yxia> PMID:26542706
- Adgrv1 (adhesion G protein-coupled receptor V1): Adgrv1<tm1Pwh>/Adgrv1<tm1Pwh> PMID:16775142; Adgrv1<tm2Msat>/Adgrv1<tm2Msat> PMID:17295842
- S1pr2 (sphingosine-1-phosphate receptor 2): S1pr2<tm1Ajml>/S1pr2<tm1Ajml> PMID:16945494; S1pr2<stdf>/S1pr2<stdf> PMID:27383011
- Pou1f1 (POU domain, class 1, transcription factor 1): Pou1f1<dw>/Pou1f1<dw> PMID:19176829
- Atp8b1 (ATPase, class I, type 8B, member 1): Atp8b1<tm1Nbf>/Atp8b1<tm1Nbf> PMID:19478059
- Lhfpl5 (lipoma HMGIC fusion partner-like 5): Lhfpl5<hscy>/Lhfpl5<hscy> PMID:15905332; Lhfpl5<tm1Kjn>/Lhfpl5<tm1Kjn> PMID:17876667
- Tmprss3 (transmembrane protease, serine 3): Tmprss3<m1Ingm>/Tmprss3<m1Ingm> PMID:21454591
- Ildr1 (immunoglobulin-like domain containing receptor 1): Ildr1<tm1(KOMP)Wtsi>/Ildr1<tm1(KOMP)Wtsi> PMID:25217574; Ildr1<Gt(D178D03)Wrst>/Ildr1<Gt(D178D03)Wrst> PMID:25217574; Ildr1<tm1.1Lwa>/Ildr1<tm1.1Lwa> PMID:25819842
- Fzd4 (frizzled class receptor 4): Fzd4<tm1Nat>/Fzd4<tm1Nat> PMID:15035989
- Myo6 (myosin VI): Myo6<Mhdatlc>/Myo6<+> PMID:10900098; Myo6<sv>/Myo6<sv> PMID:7493015; Myo6<rsv>/Myo6<rsv> PMID:20224170
- Gabrb2 (gamma-aminobutyric acid type A receptor subunit beta 2): Gabrb2<tm1.1Twr>/Gabrb2<tm1.1Twr> PMID:17021187
- Marveld2 (MARVEL (membrane-associating) domain containing 2): Marveld2<tm1.1Sria>/Marveld2<tm1.1Sria> PMID:23979167; Marveld2<tm1Sats>/Marveld2<tm1Sats> PMID:26677943
- Kcnq4 (potassium voltage-gated channel, subfamily Q, member 4): Kcnq4<tm1.1Tjj>/Kcnq4<tm1.1Tjj> PMID:16437162; Kcnq4<tm1.2Tjj>/Kcnq4<tm1.2Tjj> PMID:16437162; Kcnq4<tm1.2Tjj>/Kcnq4<+> PMID:16437162
- Ppip5k2 (diphosphoinositol pentakisphosphate kinase 2): Ppip5k2<tm1a(EUCOMM)Wtsi>/Ppip5k2<tm1a(EUCOMM)Wtsi> PMID:29590114; Ppip5k2<tm1a(EUCOMM)Wtsi>/Ppip5k2<+> PMID:29590114
- Atoh1 (atonal bHLH transcription factor 1): Atoh1<trhl>/Atoh1<trhl> PMID:24265785
- Msrb3 (methionine sulfoxide reductase B3): Msrb3<tm1Hyk>/Msrb3<tm1Hyk> PMID:24191262
- Gabra5 (gamma-aminobutyric acid type A receptor subunit alpha 5): Gabra5<tm1Twr>/Gabra5<tm1Twr> PMID:17021187
- Usp53 (ubiquitin specific peptidase 53): Usp53<mbo>/Usp53<mbo> PMID:26609154
- Gfi1 (growth factor independent 1 transcription repressor): Gfi1<tm1Tmo>/Gfi1<tm1Tmo> PMID:15254021; Gfi1<tm1Sho>/Gfi1<tm1Sho> PMID:12441305; Gfi1<tm4Tmo>/Gfi1<tm4Tmo> PMID:16397623; 1 more
- Mpv17 (MpV17 mitochondrial inner membrane protein): Mpv17/Mpv17
- Ush1c (USH1 protein network component harmonin): Ush1c<dfcr-2J>/Ush1c<dfcr-2J> PMID:14519688; Ush1c<dfcr>/Ush1c<dfcr> PMID:14519688
- Gjb6 (gap junction protein, beta 6): Gjb6<tm1Kwi>/Gjb6<tm1Kwi> PMID:12490528
- cir (circling): cir/cir PMID:11924819
- Ap1g1 (adaptor protein complex AP-1, gamma 1 subunit): Ap1g1<fgt>/Ap1g1<fgt> PMID:27090238
- m12Anu: m12Anu/m12Anu PMID:24086324
- Tomt (transmembrane O-methyltransferase): Tomt<m1Btlr>/Tomt<m1Btlr> PMID:18794526
- Cldn14 (claudin 14): Cldn14<tm1Tbf>/Cldn14<tm1Tbf> PMID:12913076
- Pou3f4 (POU domain, class 3, transcription factor 4): Pou3f4<sdl>/Pou3f4<sdl> PMID:23606368
- Sod1 (superoxide dismutase 1, soluble): Sod1<tm1Cep>/Sod1<tm1Cep> PMID:10464373; Sod1<tm1Cep>/Sod1<+> PMID:10464373
- Gabrb3 (GABRB3, gamma-aminobutyric acid type A receptor subunit beta 3): Gabrb3<tm1Geh>/Gabrb3<tm1Geh> PMID:17021187
- Apoe (apolipoprotein E): Apoe<tm1Unc>/Apoe<tm1Unc> PMID:16051453
- Pou4f3 (POU domain, class 4, transcription factor 3): Pou4f3<tm1Xia>/Pou4f3<tm1Xia> PMID:15254021; Pou4f3<ddl>/Pou4f3<ddl> PMID:15254021
- Ercc8 (excision repaiross-complementing rodent repair deficiency, complementation group 8): Ercc8<tm1Jhjh>/Ercc8<tm1Jhjh> PMID:25762674
- Cldn9 (claudin 9): Cldn9<nmf329>/Cldn9<nmf329> PMID:19696885
- Thrb (thyroid hormone receptor beta): Thrb<tm3Few>/Thrb<tm3Few> PMID:12925699
- Mir96 (microRNA 96): Mir96<Dmdo>/Mir96<+> PMID:19363478
- Klc2 (kinesin light chain 2): Klc2<em1Jgao>/Klc2<em1Jgao> PMID:34014435
- Syne4 (spectrin repeat containing, nuclear envelope family member 4): Syne4<tm1Kare>/Syne4<tm1Kare> PMID:23348741
- Ush1g (USH1 protein network component sans): Ush1g<js>/Ush1g<js> PMID:18339676
- Tmtc4 (transmembrane and tetratricopeptide repeat containing 4): Tmtc4<tm1(KOMP)Vlcg>/Tmtc4<tm1(KOMP)Vlcg> PMID:30188326
- Gpx1 (glutathione peroxidase 1): Gpx1<tm1Ysh>/Gpx1<tm1Ysh> PMID:11545230
- Alg10 (ALG10 alpha-1,2-glucosyltransferase): Alg10b<nse5>/Alg10b<nse5> PMID:24303013
- Slc26a5 (solute carrier family 26, member 5): Slc26a5<tm1Jnz>/Slc26a5<tm1Jnz> PMID:12239568; Slc26a5<tm1Jnz>/Slc26a5<+> PMID:12239568
- Barhl1 (BarH like homeobox 1): Barhl1<tm1Xia>/Barhl1<tm1Xia> PMID:12091321
